nhr-145 (NR LBD domain-containing protein) (part 4 of 4)
Caenorhabditis elegans, TF2DNA, genes with a predicted binding site upstream

Predicted targets, continued:
bet-2, M02D8.3, F12F6.2, F58E6.8, lys-5, txt-5, T09D3.3, K12D12.5, pro-3, F19C6.2, C16A11.7, wrk-1, fmo-2, Y81G3A.4, mex-6, chil-18, puf-9, del-4, gcs-1, irld-59, F38B7.3, ttr-59, srh-2, pals-1, col-150,
pgp-6, unc-11, clec-42, mmcm-1, sdz-26, clec-77, R07A4.4, srh-250, F11G11.14, R02F2.7, T22C1.6, Y38A10A.11, nspa-5, hcp-2, lgc-49, daf-11, pud-2.2, ncbp-2, D1086.5, twk-17, srw-40, srh-166, sdz-21, dnj-16, eme-1,
taf-7.1, C05C8.7, rict-1, gpx-5, hil-6, K08C7.4, F21A3.3, Y69E1A.5, Y38E10A.22, dod-3, clec-218, C27D8.1, swt-6, C14A11.2, elo-3, F32D8.14, ksr-1, mrps-26, nbs-1, T20B12.5, srh-55, W03G1.5, F10A3.11, K08D12.3, mstr-2,
spon-1, nhr-253, F40G9.17, elo-1, C17F4.7, sip-1, smoc-1, Y38F1A.7, F10D2.10, R11A5.3, Y50D4B.7, W04G3.10, adpr-1, dip-2, nssp-60, F37H8.5, str-60, F49E2.5, K12H6.2, C36B7.8, pana-1, str-260, M04C9.1, F14F9.5, grdn-1,
F48A11.2, sri-36, R10D12.6, cng-2, polh-1, scav-6, spat-1, blos-1, cebp-2, F32B5.7, rabn-5, sra-8, mig-5, noa-1, F46B3.8, K07D4.4, sulp-3, rbx-1, Y47H9C.8, gei-3, daf-10, str-229, gck-3, got-1.1, T13B5.9,
fahd-1, mth-2, K04G2.9, dach-1, acs-3, tag-267, mtq-2, C18H2.2, Y54E10BR.2, pitr-1, K10D11.7, sri-38, K08C9.2, mrps-17, T01B7.5, his-54, Y43F8B.13, clec-167, K07H8.7, K05D4.9, hsp-16.49, Y71F9B.15, flp-12, F35F10.6, C37C3.12,
F46E10.18, trf-2, zig-3, C50E3.9, cyc-2.1, F35H8.12, col-58, F27C8.3, Y73B3A.8, W05B10.6, ltd-1, D1005.2, rps-12, cnc-5, nhr-274, M01E5.1, F59B2.8, fbxb-18, Y57G11C.3, sto-4, nol-16, cpb-2, Y47G6A.22, asns-2, F20D12.7,
F12A10.6, ntc-1, Y41E3.8, cdc-6, cab-1, F41H8.2, nhr-125, F10G2.2, str-39, ent-5, col-108, F38H4.6, natc-3, pmt-2, tdpo-1, srsx-26, str-166, smr-1, abt-4, bli-6, evl-14, F56C9.8, srab-23, cyp-35A5, nhr-31,
Y48G1C.8, srh-190, hrde-1, Y39A1A.20, cal-7, unc-101, nhr-235, hrpk-2, vps-53, csq-1, F16B12.7, emc-5, scc-1, ebp-2, R05H5.3, kel-3, T04G9.7, unc-2, col-149, W08A12.3, taf-3, col-122, col-12, gst-7, F45G2.7,
mrpl-45, Y41E3.22, nars-1, Y14H12A.1, C17C3.24, ZK909.6, T04F8.9, npp-11, srh-37, math-7, mask-1, atic-1, sri-71, K12H6.8, bckd-1B, nlp-17, ist-1, snt-6, col-96, dac-1, srv-19, lron-14, col-44, srx-97, gtnt-8,
prx-1, Y57G11C.51, faxc-2, F59E11.6, gst-23, sqrd-1, gen-1, oma-1, T25B2.4, C46G7.5, ppat-1, F42A9.7, tmed-12, D1007.8, tag-321, T23H2.3, Y56A3A.28, abu-12, cutl-2, F47B7.3, nduf-5, R09D1.14, srab-13, nhr-60, ceh-27,
asg-2, nspb-11, npax-1, lgmn-1, C40H1.2, gpa-2, twk-37, nspb-1, tig-2, smf-3, rnr-2, Y40H7A.10, brd-1, sir-2.2, dhgd-1, dpy-13, srbc-84, wdr-37, srt-67, ttr-17, ser-7, egl-46, H38K22.7, cln-3.3, F49B2.6,
bath-46, dgn-1, C29A12.6, tam-1, oac-11, W05H12.4, C08F11.13, math-13, vha-6, R02F2.4, srlf-15, malt-1, col-186, K08D10.10, str-10, F53F1.3, C14B1.3, mup-4, ncam-1, slrp-1, nlp-21, dhhc-4, fbxc-1, F22B5.6, W04G5.5,
K04F1.1, cdf-2, F11A1.2, Y67A6A.1, F40E12.2, K09C4.5, Y37E11AM.2, W06G6.20, aakb-2, K05C4.2, F55B12.2, Y40B1A.2, F39C12.1, E04F6.8, Y41C4A.18, F23A7.5, tyr-4, F26D2.3, C48B6.2, Y37A1A.4, phat-5, col-73, ZK993.2, F16H6.10, npr-40,
C38D4.7, klp-18, idpp-16, mrps-10, sra-20, W04G3.7, lyst-1, bus-28, dpy-23, F56H1.10, ced-13, catp-6, D2030.2, 21ur-12313, C05E4.7, lipl-6, F41D3.11, W01B6.3, col-144, dbr-1, cct-2, F11C1.7, dyf-13, T24E12.13, C06A5.2,
nhr-82, Y44A6B.3, ilys-3, ssp-19, R05D3.9, F38A1.9, F29B9.8, srr-1, Y54G2A.28, mog-1, F46B3.14, chpf-1, hxk-2, ZK105.8, ZK1240.1, C55B6.1, kvs-4, spsb-1, C27H2.2, F39F10.3, dph-7, nep-5, T01G6.10, ZC196.8, elof-1,
clec-243, srbc-83, K04C1.5, F44E7.12, F23H11.2, srh-219, sre-46, F54C9.7, ZK563.7, nhr-109, srh-47, srd-17, lpd-2, fbxa-9, his-20, C34B4.3, clec-48, F09G2.1, W06F12.2, W08G11.3, ttll-12, Y54G2A.44, F26A3.7, exos-7, nlp-20,
fipr-24, K08B12.3, T01G5.7, mrp-7, btb-5, nep-9, ins-20, cdc-25.4, bir-2, col-104, F41G3.20, K03B4.2, msp-78, T09D3.9, C50B6.1, Y54E10A.11, Y56A3A.31, hal-3, mrpl-10, F14B8.4, Y48G1BR.1, stha-3, F16H6.6, W04A8.1, F33D4.4,
K04A8.1, pid-5, T24E12.10, Y18H1A.11, frpr-15, mab-3, zig-11, D1086.12, F41G3.3, fbxa-199, srt-35, str-154, gip-2, C34F6.5, spgt-1, Y37E11B.2, glt-5, nhr-212, Y51B9A.6, gphr-2, gtnt-51, gldi-10, H03A11.2, nlp-76, tpi-1,
lury-1, daf-19, zip-4, F42A6.6, sro-1, Y51B9A.14, F30H5.5, ekl-7, srz-37, T16G12.4, alg-1, math-2, str-118, ddo-3, dmd-5, scav-2, F14D2.5, acr-2, nssp-72, ttr-10, syd-2, M04D8.4, rbm-22, fbxc-40, unc-130,
unc-53, unc-87, ztf-18, R06A10.4, nssp-59, srxa-14, C01G10.6, M04C9.2, Y18D10A.26, M70.2, cest-26, srh-266, cyp-33C4, C10G11.8, C35A11.3, str-255, isy-1, F14H3.9, srd-12, cyp-13A1, C09B8.3, F32B5.2, nhr-196, dbd-15, T14E8.2,
nhr-49, kin-36, eif-2gamma, fzr-1, jac-1, W04A8.2, CE7X_3.1, F16G10.2, gskl-1, mag-1, sek-1, glp-4, C54G6.2, ptc-2, D1086.11, gtap-1, mps-3, B0303.7, F56H6.7, str-244, bcmo-1, gei-1, aff-1, ZC449.8, F40F9.3,
T23G7.2, pfkb-1.2, cut-4, pugs-7, ceh-54, T25B6.3, T19H5.7, W09C3.2, hpo-37, gcy-19, sqv-4, lgc-5, mab-21, F52C6.2, F43G6.16, M05D6.2, F54D12.8, Y53F4B.12, nape-1, cytb-5.2, ndab-2, F54C8.6, mrpl-18, drl-1, calm-1,
scrm-6, T21E8.6, nfi-1, C15A11.7, srh-71, F28B1.5, pph-6, sre-49, K06B4.4, C55A1.6, F26G1.11, twk-43, T04A6.1, hprt-1, C03A3.3, set-23, Y37H2A.12, srr-4, lro-1, T23B3.2, tag-314, srv-3, K02B2.6, crmb-1, srz-23,
M01B2.8, his-71, ZK899.1, sir-2.1, srh-286, F26C11.1, ipmk-1, alh-13, rtcb-1, elo-7, Y34D9A.3, dnj-12, pqn-13, Y94H6A.2, F07B10.7, scrm-1, F40F8.12, dpy-18, ZK1307.4, ent-6, Y32B12C.1, F56C9.6, K10C9.7, K09H11.9, clec-133,
col-111, Y7A5A.2, C50E10.2, him-17, C46E10.9, pfk-1.2, K01A2.9, T24G10.2, srw-11, fip-1, K09D9.3, octr-1, rmd-1, T27F6.7, F19G12.10, F49C12.7, Y45F10C.4, chn-1, dohh-1, T28D9.12, str-174, K08D8.5, gem-1, sel-12, Y73C8B.2,
srh-261, K05F1.9, F36A4.1, egas-2, C23H5.11, R10E9.3, smi-1, F46B3.7, F46C5.9, ZK686.6, F41C3.8, C34C6.10, lsy-12, F34H10.2, B0379.7, K08E4.3, C26B2.2, nhr-5, col-10, T06G6.8, ZK686.2, W08F4.5, K07A1.4, F23F1.10, ZK1321.1,
T25B6.1, folt-3, gvd-1, far-4, mstr-1, nkb-1, ced-10, aap-1, K07A1.6, xrn-1, pept-1, arl-13, sut-1, Y41C4A.11, sdz-24, Y57G7A.5, ethe-1, K10D3.8, C55A1.15, T22H2.4, abhd-12, sop-2, Y55F3BR.10, K06H6.2, CC8.1,
nsy-4, ZK287.7, T08B2.3, nhx-2, wht-1, K05B2.2, gex-5, Y60A3A.21, T02G5.14, H09F14.1, ZK353.4, E04F6.12, C54C6.4, ZK829.9, Y57A10C.1, C08H9.16, sra-23, pafo-1, F53C11.4, kin-29, twk-20, suco-1, grl-21, col-173, F52D10.6,
Y71G12B.23, T24H10.1, F59F5.3, chil-27, rpl-36, nyn-3, srbc-67, C06B8.3, nstp-1, C06E2.9, ZC239.15, symk-1, Y54E10A.17, snrp-200, C05C12.5, igcm-3, aman-3, R10E12.2, C06E4.1, C34D1.4, nlp-62, akt-2, R08C7.11, F49C5.12, C27D9.1,
fbxl-2, eelo-2, cdap-2, C31H1.7, inx-5, F55E10.4, C05E11.3, C08G5.7, dnbp-1, ttr-21, Y106G6E.8, ZC504.1, srdf-2.1, K09H9.9, EGAP9.3, inx-18, pgp-13, htt-1, ZC477.4, ifd-2, srbc-14, svct-1, F09A5.2, gbb-2, sre-34,
spin-2, wrn-1, F09C6.15, clic-1, F46F5.10, F21H7.5, srw-73, dsl-7, K09G1.1, srz-70, dct-12, grl-10, F15E6.4, aqp-8, cey-1, C08B11.9, nas-33, F39G3.4, aptf-2, Y4C6B.7, ZC190.10, C39B10.5, fmo-3, nhr-246, F13G3.10,
C17F4.3, F18A11.3, col-116, hda-3, ZC190.7, fbxb-26, sru-39, H32K16.2, Y71G12B.17, nhr-252, mlp-1, pezo-1, set-33, Y73B6A.3, EGAP2.2, elt-6, gnrr-2, fshr-1, nhr-99, cdk-11.2, mdt-18, nkcc-1, sprr-2, let-504, C09H5.7,
ahr-1, F19G12.11, EEED8.4, hsf-1, lin-61, app-1, F09B12.7, Y41C4A.12, T13F3.8, T06A4.1, sma-5, T26H8.5, F10E7.3, F14H3.5, C48B4.12, cht-6, rab-28, F28H1.1, str-9, F55A12.6, grd-8, C53D6.8, ced-8, T10B5.2, F49E8.6,
ugt-63, cutl-25, ufl-1, K03H1.13, C05G5.7, srv-29, K07E12.2, T09B4.8, egrh-3, dmd-4, kin-26, Y62H9A.8, F17C8.9, F35E2.8, rml-5, C02F4.4, rpn-12, F36D1.8, Y105C5A.1269, C39B10.7, Y51H7BR.4, ZK721.3, mdt-30, F13B12.4, scl-18,
srbc-37, F47C12.1, col-60, rabr-4, T09A5.4, srv-28, Y54G9A.5, dmsr-13, T20B12.3, trx-1, R119.3, F59E12.9, M04G7.2, svh-11, K08C7.6, str-124, K07H8.9, F17E9.2, fbxa-151, T03G6.1, ZK177.1, miz-1, nhr-226, icap-1, K03H6.5,
F55G1.7, hpo-40, K08F11.1, ant-1.2, fbxb-78, str-99, srd-47, flh-3, npp-10, gpa-7, C15H9.4, snb-1, R52.6, vab-2, T26C11.4, rad-50, F57G4.1, ptp-3, M18.3, rips-1, clec-224, srsy-1, F31D4.8, nas-6, W05H9.3,
srsx-3, C36B1.14, ins-28, F17A9.5, cpx-1, msp-19, C54E10.7, dbd-18, R01H2.2, Y43F8C.16, C06H5.12, ZK637.4, str-205, C10A4.10, str-164, ptd-2, tap-1, C55A1.1, msh-2, myo-5, ZK809.9, W06E11.1, C49G7.1, ncl-1, F19C6.5,
Y54E2A.7, Y82E9BR.22, D1081.4, slc-17.4, ZK1127.4, pbo-1, gsp-1, unc-94, atg-10, sdz-1, lnp-1, tmie-1, etfa-1, dsbn-1, str-227, Y57G11C.1131, lbp-8, npr-4, htas-1, lido-9, T15D6.5, srg-17, ZK355.8, ZC178.1, sms-1,
pacl-1, F16B12.1, C39D10.7, D1022.4, nekl-4, W06D4.3, ngn-1, F14D2.19, hda-11, C53B7.3, gmeb-2, Y106G6G.2, nhr-8, lron-7, T16H12.1, C05C12.4, F22H10.4, nas-24, F07B7.13, R10D12.13, W05B10.3, cnt-2, Y37F4.8, F23C8.12, abf-5,
numr-1, Y38F2AR.6, acr-10, tra-3, oef-1, math-18, F18C5.10, F35F11.2, sri-20, rif-1.2, T05A10.6, smk-1, Y69A2AR.22, mut-15, usp-39, cdc-48.1, ccpp-1, rps-7, D1053.3, sna-2, srg-69, K09C4.6, Y9D1A.2, Y55B1AR.2, D2045.5,
21ur-15319, C15B12.8, F30A10.15, T26A8.4, nhr-30, pod-2, W06G6.17, C26B9.1, erh-2, ntl-11, gcy-22, spe-54, F47F2.3, mtm-9, C01F6.14, rnp-1, F45H10.5, Y51H4A.1, C02G6.3, slc-17.8, W10D9.1, cnc-11, sru-30, F26E4.2, srw-101,
fer-1, twk-13, pssy-1, mre-11, nhj-1, C50F2.5, 21ur-13999, F14H3.15, C55B6.4, ttll-9, ZK593.3, srx-85, clec-241, timm-17B.2, pcca-1, nas-1, try-9, Y47G6A.33, srh-203, Y73F8A.35, T06C12.12, R13D7.2, cgh-1, Y59E9AL.36, ZK930.7,
nhr-291, rpa-3, fbxa-103, K01A6.5, stt-3, clec-142, T24B8.3, C39E9.8, F17E9.15, mip-1, set-27, Y75B12B.8, B0563.6, AH9.1, Y51B9A.9, nsph-2, W03G9.5, fbxa-215, T05C3.6, srw-65, snu-66, R03G8.6, drag-1, T26E4.7, C14B9.2,
cdh-4, M01B12.4, tofu-1, C32D5.10, sru-22, dpl-1, eea-1, dpy-2, eyg-1, rsp-2, fbxa-28, acr-8, fbxa-209, cal-4, Y17G9B.4, ZK686.1, M163.11, C26F1.1, mlc-7, E02C12.6, srh-159, dnc-1, R05C11.4, chtb-1, rec-1,
gst-28, let-756, spia-1, sfxn-1.5, F36H12.3, Y48C3A.20, C13A2.2, T23E7.2, lin-56, him-10, F23B12.7, C33E10.5, T16G12.10, Y32B12A.4, ncx-10, acp-1, T27C5.12, cope-1, cyp-42A1, B0524.2, lact-3, F45E1.2, F29G6.1, phf-5, M05B5.7,
cdc-25.1, K11E8.7, mtpn-1, D2063.1, C33D9.6, srab-2, C15C8.7, pud-1.1, sre-3, srx-2, erd-2.1, srw-83, ZK512.11, mans-2, rpc-1, Y5F2A.4, ttr-56, C34H4.1, R04F11.5, C17B7.3, D1086.7, F23B12.4, brap-2, T01C3.2, srxa-16,
trmt-10C.2, F44F4.10, mdt-15, ZK938.1, tag-244, arx-2, F46F5.1, abu-1, fbxa-155, cht-2, T05E7.1, idpp-8, W02D7.6, icd-1, inx-15, dpr-1, acl-2, par-1, oig-1, ipla-7, Y73F8A.36, plk-3, set-19, C34C12.9, Y105E8A.29,
F36D1.14, fbxa-80, fbxb-119, gpa-1, rgs-6, F43D2.3, natc-2, pro-2, ppk-1, efl-3, T04F8.8, slcf-2, srsx-6, lhfp-4, Y59A8B.19, F21C10.13, puf-12, ZK622.5, pigm-1, sao-1, ceh-34, lron-15, F58E1.13, F57G9.3, B0507.7,
ZK675.4, F59B1.8, elo-4, ZK512.8, rsp-7, C17H12.6, C39B5.5, K08H10.6, Y75B8A.34, ain-2, slc-5A12, nmad-1, obr-3, C16C10.13, ZK809.8, aps-2, F22E5.17, H37A05.2, pugs-8, rund-1, gly-3, cyp-13A4, tag-275, Y32B12A.5, fbxa-99,
hot-4, cpar-1, dgk-1, sru-15, C07E3.3, dpy-26, ZC334.13, R07B1.11, C03F11.4, Y47G7B.2, aip-1, swt-1, srlf-27, B0001.4, C29E4.10, math-34, srv-17, R144.19, F26A3.1, Y53F4B.24, str-145, pars-1, nhr-63, lem-4, marc-6,
pld-1, F17E9.3, F38G1.3, C10B5.3, C25H3.7, fbxb-2, T25B6.6, alg-5, pcyt-1, Y39B6A.37, F41G3.19, spl-2, C17C3.3, nas-36, nhr-211, fbxb-45, F20B6.1, nhr-251, bro-1, R03D7.15, Y54G2A.50, bus-6, R05D3.3, fbp-1, F14F8.8,
Y26E6A.2, folt-2, irld-7, cus-2, W09G3.1, T11F9.10, npp-21, mnr-1, nbet-1, tdpt-1, srh-10, nep-24, F46F2.4, sco-1, ZK836.3, gfi-2, T20F5.7, mecr-2, idpp-12, C05B5.17, C26C6.8, nasp-2, cdr-1, ogdh-2, T15B12.2,
marc-4, M01H9.2, F49E10.2, noca-2, C27A12.4, set-11, teg-4, cyp-35B2, F37C4.6, sepa-1, Y55D5A.3, F02H6.71, sec-12, math-11, tbc-14, kin-16, M02F4.3, col-20, wbp-11, fbxa-169, pals-19, BE10.3, W03F9.9, ceh-30, F35G12.7,
ZK822.10, B0035.3, C56A3.4, sdz-25, Y102A11A.5, skr-18, chil-10, F08F3.8, C10C6.13, F55A11.1, F48F7.5, alh-8, lido-13, Y49F6B.14, C42C1.8, ZK185.5, twk-44, swt-7, twk-18, F10E7.1, rps-11, F59A6.12, K08E7.6, lgx-1, srv-13,
sri-13, C06A1.6, clec-36, C54F6.3, F26C11.3, srxa-11, T22F7.1, sars-2, K09G1.3, W08E12.4, dpy-28, orc-2, nifk-1, lonp-1, K09H9.5, srd-75, vit-1, K07F5.17, sqd-1, lst-6, clec-68, C27F2.6, F19B2.7, W06A11.1, Y82E9BL.2,
csn-6, irld-15, C24D10.2, K12H4.7, T23B3.5, gpdh-3, Y73B6BL.14, srg-1, fbxb-8, tat-2, cye-1, F57C12.6, gid-8, srv-21, exc-1, acly-1, phy-4, M04C3.5, fipr-4, C55A1.4, F46F3.3, T10H9.1, str-19, F08F3.6, F28C1.3,
Y39B6A.69, F27C1.1, srw-10, spcs-3, Y53G8AR.8, C23H5.12, lim-9, clec-207, B0432.9, glb-10, F47G3.4, T09E8.4, mrpl-32, K08D9.5, W02G9.4, Y116F11B.14, F56A11.6, sdc-2, vav-1, Y108G3AL.2, F26A10.2, sre-43, col-38, disl-2, F07G6.3,
pck-1, ZK1053.4, C10A4.2, K08E4.4, nhr-152, srbc-77, F56D6.14, nssp-86, aly-2, col-135, F36D4.5, math-41, hzl-1, acl-11, pnc-1, col-180, C35B8.3, B0041.8, srb-9, D2023.3, npp-19, epg-8, fbxa-5, F02H6.6, W10C6.2,
K08E4.8, C05E11.7, K10C9.4, ZK673.11, K12B6.9, F44D12.10, nhr-101, tag-65, C50C3.1, C04E7.3, T27F6.6, ZC373.3, T05H4.4, F09F7.6, nte-2, K09C4.2, let-607, cox-5A, F35H12.6, C55C2.3, nhr-47, gly-16, clec-145, W03A5.1, Y57A10A.8,
W09C2.7, C50H11.13, Y37H2C.1, nphp-2, Y8A9A.2, str-182, col-92, T19H12.12, R04B5.1, dod-22, spl-1, daf-31, Y70C5A.3, C06C6.8, srw-102, C33F10.1, F26F2.5, F44A6.5, str-261, cpsf-2, nep-23, lin-46, ZK697.3, pqn-73, psf-1,
K08E7.8, F07E5.7, idpc-2, rpom-1, sru-48, enu-3.6, oac-13, egg-4, fbxc-58, tgn-38, F25B4.7, C15C7.6, haf-3, cir-1, sri-51, R05A10.8, K09H11.4, dig-1, scl-13, sago-2, nhr-175, F21G4.5, T10B5.8, dars-2, Y54G11A.9,
let-858, ugt-19, ptr-21, T23E1.2, F46G11.6, ZK1307.8, ssr-2, idpc-4, thoc-7, C08F11.3, gcy-28, Y54E5A.8, srx-113, col-162, spig-14, nhr-54, srz-104, ZC239.5, asic-1, C04E12.5, R10H10.7, ZK185.4, F42A10.9, vps-15, hlh-10,
srsx-32, C31B8.1, F28C10.4, K09F5.1, csc-1, Y41D4A.6, C14B1.2, F58D5.3, F55H12.4, nhr-173, mks-1, pqn-26, W01C9.2, ZC204.14, Y105C5A.9, K09H11.15, 21ur-10032, srj-37, cat-4, fbxa-168, flp-5, crld-1, R07C12.3, F46F2.5, ZC581.9,
C42C1.6, Y39A3CL.7, W03F8.4, ZC239.4, pho-11, lev-11, Y54G2A.41, mcu-1, gsa-1, D2085.7, T08B6.1, B0564.6, clec-193, twnk-1, F10E9.7, T07F12.2, ifo-1, srd-27, tiar-1, F53B2.5, F53A9.8, mrpl-39, sri-6, M162.15, T10C6.7,
gpn-1, K08D8.1, C49F5.6, F01G10.5, enpl-1, Y75B8A.32, C04A2.15, CE7X_3.2, nhr-268, Y57G11C.18, dnc-6, B0302.2, bckd-1A, tppp-1, hbs-1, rskd-1, icl-1, cnk-1, F43C9.2, let-19, ttr-13, set-10, T04F8.7, ZC239.2, kdp-1,
F44E2.8, egas-4, nhr-118, Y38E10A.9, cht-3, K02E11.11, cyn-2, T07D3.3, Y53F4B.23, ahsa-1, str-155, clec-221, W02B3.3, Y38C1AA.6, mec-2, scc-3, Y38F2AR.13, Y105C5A.1285, ZC13.2, mltn-3, coh-3, srh-31, idpc-3, nssp-55, C50B6.3,
unk-1, rme-1, F47E1.2, ttr-51, F12D9.2, pag-3, pugs-2, vps-2, ZK973.9, W03D8.3, irg-6, acbp-4, K08D12.8, ttr-5, cka-2, pabp-2, T04A8.13, F55C12.2, cnc-8, bnc-1, F22D3.5, R03E9.2, epic-1, tat-6, clec-122,
mig-2, clec-131, F46B6.4, caap-1, F22F4.4, F16H6.5, phb-1, F56C3.5, idpb-2, Y8A9A.3, C24A11.5, K09E4.4, srg-31, irld-55, C50H2.4, W09G12.7, F48F5.6, lag-1, let-526, T06G6.3, str-169, B0563.7, W04G5.10, inx-2, math-10,
gtnt-10, fbxc-53, T08D10.5, anr-11, F58F12.3, nhr-205, glr-6, dlgr-1, nasp-1, rme-6, M02E1.1, srh-57, metl-1, F01G12.6, ndab-1, lmp-1, ZC317.1, cpz-1, paqr-3, R10E8.8, nhr-220, F49F1.5, T13C5.10, adm-2, srx-51,
lin-11, eif-1.A, col-178, C27C12.1, npr-45, Y4C6B.1, cert-1, C02B4.3, fbxa-63, dos-2, F28H1.4, F21A3.11, srv-30, lsm-6, pgp-10, F23F12.13, pqn-18, gst-32, ttr-24, C10G11.10, sto-5, F40H3.1, Y37H2C.4, ZC443.1, Y50E8A.11,
srh-3, C26E1.2, F21D9.3, T23F2.5, clp-2, nssp-67, sra-24, T26H8.4, Y75B8A.10, klu-2, acdh-1, pho-8, Y47G6A.26, math-38, rnst-2, msp-31, Y57G11C.43, F13E9.19, T22D1.2, col-118, str-214, pps-1, srxa-9, glt-6, C08F11.12,
C25D7.10, C44C10.10, T10D4.14, spp-6, C24D10.5, srj-54, nfki-1, Y61A9LA.3, drh-3, igeg-2, rpl-28, gtnt-46, nspa-2, mrpl-2, col-151, M28.10, str-204, pho-9, C18E9.9, Y57G11B.3, srx-64, ascc-1, abu-13, msrp-1, C54C8.4,
srw-26, str-226, srz-101, C35D10.3, bgnt-1.8, egg-6, F14D7.14, ant-1.4, lin-37, H23L24.1, ZK1055.2, enu-3.3, srh-79, ugt-53, pbs-4, clec-233, F46F5.11, srw-20, mys-4, atg-3, lgc-31, C10A4.9, inpp-5K, F44A2.7, pghm-1,
nssp-11, D2030.7, cids-1, Y55F3C.13, srh-217, npr-25, rpt-3, ZK1236.9, C01G6.9, par-5, nhr-201, srbc-13, gpa-4, ZC262.2, clec-199, col-36, F35H12.7, clec-22, pqn-96, D2024.5, ZK1055.4, top-3A, C10G8.3, srg-51, ire-1,
M163.5, mtm-3, F22G12.3, gcst-1, F56A4.6, ceh-33, str-13, T22C1.9, ZK1240.11, idpa-2, sup-37, vap-1, clec-141, srd-74, clec-76, F14F9.8, T12A7.2, F58B4.7, ppcd-1, praf-3, cest-4, T08A9.13, rmd-2, srx-17, ucr-2.2,
F19B10.1, sra-30, F52B5.2, K03D3.2, flp-4, pqn-24, frm-10, R08A2.5, K03B4.8, F16B4.2, gtnt-13, T24H10.4, srlf-31, kcnl-2, gid-2, T26C12.1, abhd-5.2, ptr-20, fbxc-43, vps-16, T12D8.10, Y116A8C.23, C34F6.7, mcm-7, pas-7,
Y97E10AR.1, Y45F3A.1, his-8, ced-3, spsp-1, cyp-13A11, C34D4.4, rpy-1, srlf-14, F33G12.7, gtnt-56, C26B9.2, C13G3.1, lin-39, Y54E5A.2, rpn-3, C30E1.4, sid-3, col-54, fbxc-39, nep-20, blos-4, C54F6.16, hsp-60, oig-2,
T07H3.10, metl-9, exo-1, math-29, nspa-4, prp-18, fut-5, str-68, nlp-36, rol-6, srj-55, hda-2, oga-1, bcat-1, R05D3.5, skr-1, pfn-1, dbd-10, H12I13.6, arrd-17, K09E3.4, B0564.9, W04H10.1, F16G10.15, pha-1,
Y57G11C.23, mrpl-35, T05A8.6, col-49, F37D6.4, exp-1, C28G1.6, C55C3.8, pmlr-1, acdh-11, AC8.7, Y119C1A.1, F37A8.1, Y44F5A.1, ham-1, clec-113, B0432.6, srh-134, gcsh-1, C18D11.7, map-1, K04F10.1, acl-14, sptl-1, T22C1.5,
cyn-6, F10G2.1, obr-1, F59A1.13, trp-2, C46E10.2, F31E8.1, sas-5, tln-1, C06B3.16, acs-15, R04B3.2, ugt-41, C06C3.4, B0261.9, zhit-1, aat-1, fog-1, fbxc-35, ZC196.4, T04C12.7, C18E3.3, srsx-13, fat-3, Y52B11A.19,
E02H4.2, C52G5.3, sri-26, dph-5, zim-2, tps-2, cft-1, F01F1.2, srh-27, prdx-6, fbxa-154, osp-1, mua-3, srw-100, idhg-1, phf-15, F38C2.4, VB0393L.2, Y6E2A.10, mec-9, abhd-5.1, srb-18, F37A8.5, Y49A10A.2, F53B2.8,
nspd-5, fbxa-135, mob-4, F37B4.10, asm-3, Y45F10B.8, rpl-10L, F58A6.1, R160.6, ZK742.6, ttr-35, C04E12.10, F41B4.1, sru-9, Y48A5A.3, F19H6.6, B0563.9, Y75B8A.23, sor-3, B0294.3, F27D9.7, lin-3, Y51H4A.6, F54H12.5, W07E11.1,
gst-44, F07C4.6, scd-2, sup-46, kvs-3, dhhc-9, cyk-3, ceh-7, syg-1, R10E11.9, prx-11, tkr-3, math-25, F54E4.3, srz-3, sre-29, spig-4, Y38E10A.28, rdy-2, C29G2.2, nhr-273, spin-1, M03C11.9, fbxl-5, scl-19,
Y47G6A.5, clec-24, slc-17.5, B0432.11, sgca-1, mcm-5, F17E9.16, fbxa-140, tank-1, srz-85, K02D10.2, txt-14, mus-101, mpc-1, lad-2, F21D5.9, twk-49, F13B12.7, srh-88, pcs-1, F57C12.2, fis-1, ergi-3, Y73F8A.10, ints-5,
arrd-6, srv-22, asp-6, mlt-2, F55F8.2, C42D4.18, W06G6.15, Y105C5A.26, R12E2.8, Y106G6H.6, sri-42, snx-14, F55F8.8, B0564.2, C54E4.4, Y73B6BL.37, T04A8.8, aph-2, C49A9.3, K04G2.12, W09H1.3, try-12, grd-13, T06F4.1, cox-6C,
B0310.2, myrf-2, K09H11.10, B0454.8, K10D11.2, nxt-1, F36D3.4, Y55F3C.9, K11H12.7, pxn-1, glb-34, F31D5.6, H03E18.1, F10B5.2, col-97, ept-1, F15G9.1, lipl-8, ckb-2, asd-2, C46G7.2, Y54G2A.73, W09C3.7, R08E3.2, F26H11.8,
sre-36, ttr-15, F32D8.11, pbo-5, col-33, mes-6, srx-135, F55F10.3, M03B6.5, Y97E10AR.3, R09E10.2, C28C12.11, F22D6.8, ugt-38, acl-9, M01G12.9, paxt-1, nmrk-1, lmn-1, C27C12.4, mdt-29, hrpf-1, sel-2, ZK546.19, tat-5,
str-63, C15F1.5, str-7, T11B7.1, B0336.13, EGAP1.1, C47E12.11, pgp-5, C18G1.9, F53B1.3, cul-5, sars-1, F09E5.11, sulp-7, K02F3.9, col-142, lev-9, T15B7.14, Y57A10B.6, F20B6.7, M04D8.5, nssp-35, cup-16, npr-16, T21B4.15,
strl-1, Y113G7A.22, lev-1, C50F4.9, C45G9.12, R04A9.6, srab-21, noah-2, srz-102, E02A10.3, F47B8.18, T15H9.4, ragc-1, xpo-7, F35A5.2, rha-1, H21P03.10, F22D6.15, F53C3.6, cwn-2, wrt-1, osm-8, C25E10.11, msrp-5, ceh-57,
F07G6.8, C31E10.5, Y51H4A.16, ser-2, ZK688.12, cgp-1, F34D10.9, Y49E10.30, skih-2, Y6G8.15, C33A11.2, sam-4, srlf-1, Y60A3A.8, clec-191, srbc-20, srbc-32, mrpl-4, pdtf-1, C36B7.2, cbd-1, nhr-25, clec-176, ufd-1, E02C12.9,
C43C3.4, npr-35, T14G12.11, M176.10, W02B8.1, R09E10.6, fipr-9, clec-262, Y71A12B.12, hlh-19, idpp-7, T24C12.3, srx-63, ugt-24, Y45G5AM.5, Y71G12B.28, R05H11.1, glc-2, T24C2.3, ZK1248.20, F45G2.9, srw-77, sft-1, nfs-1, R10D12.8,
famk-1, grd-5, F11C7.6, C56G2.5, ttc-7, arrd-2, srw-30, lipl-1, ztf-6, cyp-33C5, C14A4.7, ttm-5, rplp-0, frpr-17, ceh-19, C08F1.6, nep-3, ZC13.10, F11D5.7, stn-2, algn-5, ifc-1, dim-1, srh-128, fbxa-108,
fbxb-30, F13H6.4, nhr-79, F23F12.3, srw-108, F37D6.3, C33D3.3, srb-1, saeg-1, str-123, dlst-1, mans-4, ensh-1, tpxl-1, gst-34, K03C7.3, ZC477.2, tac-1, C06A5.12, B0244.4, test-1, Y43F8B.18, C38C3.7, rdl-1, K11H12.5,
mrpl-30, C14A11.5, txt-7, glb-22, M03B6.3, otub-1, Y116A8A.7, C11G6.2, nspg-13, pals-20, R03G8.1, F26A3.4, fbxc-50, ZK973.11, sir-2.4, his-53, Y39B6A.3, F44E7.9, clec-136, asp-7, F26A1.7, clec-127, F41H10.4, rnf-126, R07E5.4,
ugt-34, uso-1, C08F11.7, npr-3, T04C9.2, C49G7.12, rotr-1, fzo-1, Y66D12A.1, Y50E8A.5, W09C2.8, C04G2.10, W02H5.9, unc-43, otpl-1, mocs-1, spe-42, syf-2, F01G10.9, T14B1.1, gln-3, C54E10.1, ceh-10, his-7, dnj-20,
nas-14, F43G6.4, cyp-13B1, srw-19, T01D1.4, unc-41, osm-5, cutl-18, C17H12.12, C18E3.4, srb-8, vps-39, ilc-17.1, cest-29, ssp-36, hif-1, srz-4, F26E4.4, fbxc-7, sulp-1, F23G4.1, ttr-47, acly-2, F14B6.3, Y46E12A.3,
C55A6.4, cah-2, srh-178, clec-82, str-209, srab-6, srd-34, lnkn-1, C07D8.5, srsx-2, T12E12.6, osta-2, T16A1.4, oac-30, rib-2, pigu-1, C02B8.3, Y46G5A.20, lgc-29, F35F10.10, W06D11.1, R10D12.1, dop-5, hse-5, F38E1.6,
T05H10.8, his-3, srh-241, tofu-4, npr-29, cri-1, rpac-40, str-190, ceh-93, K06A5.3, dpf-3, taf-11.1, col-37, ugt-10, cacn-1, T27E9.2, rig-1, C08E3.15, K01A2.12, ccnk-1, rpl-30, D1014.4, T24E12.1, otpl-7, srb-16,
T04A11.1, K07F5.7, R05G6.10, acd-4, ZC155.4, EEED8.3, his-33, linc-1, lmd-4, acr-23, scl-26, arrd-3, srsx-22, dld-1, cst-2, F57A10.2, ell-1, M142.5, C54G10.1, mct-1, mrpl-15, Y41G9A.10, F28B12.1, F17A2.13, fis-2,
amn-1, kin-32, T02G6.2, mma-1, clc-12, F54C9.3, F36D1.12, gegf-1, lurp-4, Y51H4A.937, srx-112, srh-193, sbp-1, orc-5, F42A9.8, nas-22, Y27F2A.9, srd-56, srx-59, clp-6, rbm-3.1, Y6G8.8, stg-2, Y116F11B.8, scav-3,
Y50E8A.10, F55A11.8, C52B9.8, F13E9.13, rba-1, nhr-141, D1022.2, hlh-4, nca-2, pdxk-1, srt-37, C53D5.3, idpp-4, nssp-28, zip-6, wrt-7, T10B5.10, C35A5.3, B0250.8, Y62E10A.19, F10G8.2, F58E6.13, C34D4.10, Y71F9AL.6, Y51A2B.5,
R02F2.6, K08D10.13, glb-25, K06B9.4, C29F7.2, irg-3, C17B7.14, ZK1127.6, M01A8.1, ugt-60, F35D2.2, F01D5.3, nhr-255, srh-80, prp-4, ckr-2, zyg-1, ZK353.9, gpaa-1, hach-1, ZK662.6, srw-31, eri-3, unc-61, gdh-1,
C06E2.2, F46C8.8, Y39A1A.3, F35H10.6, mdh-1, mrpl-28, ZK938.10, F45D3.4, prpf-4, dnj-26, nhr-58, vig-1, T16G1.2, daf-14, tag-278, ceh-99, C52A11.5, pqn-31, cdc-48.3, srh-301, nhr-86, bet-1, T02H6.7, grd-11, nola-3,
ZC317.2, F58D5.9, bgnt-1.1, nprl-3, W10G11.2, F18A1.7, T06H11.5, F44G4.3, vps-35, linc-29, Y6G8.5, rpa-2, lgc-18, K09C8.7, Y71F9AL.12, C04C3.4, clec-92, klp-19, C34F6.1, C16C8.17, F07C6.6, arrd-25, acr-24, 21ur-10290, Y67D2.2,
mab-7, R148.5, pid-4, srh-298, C49C3.21, stim-1, ins-8, C06G4.4, clec-140, F46B3.1, T02E1.8, K07A12.8, pugs-6, dot-1.1, T24A6.2, gur-4, gbas-1, Y105C5A.17, col-53, C35D10.1, gtl-2, F13H8.6, fnip-2, Y49F6A.5, rpl-37A,
vha-1, mrck-1, F58F9.4, col-165, frpr-9, egl-9, fbxa-90, abce-1, Y54G2A.42, obr-2, oac-14, gpa-3, tsp-11, F56D6.6, lgc-54, rps-25, clc-31, skr-17, F56A4.2, slfl-3, ZK84.2, piga-1, ugt-49, Y71G12B.13, msd-4,
F54G2.2, nhr-234, C23H4.6, dpy-1, srab-25, Y55H10A.2, egl-6, K06H7.1, F55A12.5, T08G5.8, lact-6, dmsr-2, W09B6.4, W09B6.5, E02H4.6, T19H12.6, T07D4.2, dma-1, glel-1, C12D12.4, pas-4, R151.8, pqn-16, nuo-5, T22F7.5,
lin-42, Y55B1AL.1, gldi-11, F22E5.21, zipt-3, ZK177.9, clec-185, Y119C1B.1, cle-1, C50F4.12, F28F8.9, C05C9.3, K11H12.9, R193.2, K11D12.8, Y47G6A.15, phlp-2, Y116A8C.29, sst-20, ugt-44, nspe-8, F09E5.3, mlst-8, pqn-41, tin-13,
mrpl-44, his-29, lgc-38, let-23, F30A10.11, mtk-1, tat-3, ZK287.9, srbc-27, srg-22, lst-5, kqt-1, T20D4.17, F44G4.6, F43C11.2, dyci-1, osta-3, nlp-101, che-13, fbxb-25, K11H12.8, C05C9.2, immt-2, chil-23, cut-6,
col-48, tsr-1, T04B8.2, clec-115, pes-9, npl-4.1, T03G11.10, ZK105.6, clec-184, C01A2.2, B0454.5, bra-2, F55H2.8, srz-76, F07C6.3, taf-12, Y48G1BL.5, F41C3.11, srh-200, Y53C12A.3, C03H12.1, C05D11.13, Y73E7A.6, Y22D7AL.7, srh-44,
Y43F4B.10, F48G7.13, unc-64, acl-5, erd-2.2, Y39F10A.3, lron-6, F18A11.2, nhr-232, efk-1, D1054.10, pals-25, W09G3.8, poml-3, ssu-1, F28H1.5, unc-6, F08A7.1, C32D5.4, aat-9, Y57G11B.2, cpg-22, F45E4.5, F52D10.4, mppb-1,
clec-112, F58F9.3
